Gene list: commissural
Species: Homo sapiens
Database: Harmonizome dataset GeneRIF Biological Term Annotations
Set type: biological term
Association: gene-biological term associations from literature-supported statements describing functions of genes
Measurement: association by literature curation

Genes (11):
- BCAR1 (BCAR1 scaffold protein, Cas family member)
- DCC (DCC netrin 1 receptor)
- DNAL4 (dynein axonemal light chain 4)
- FKBP4 (FKBP prolyl isomerase 4)
- GDF7 (growth differentiation factor 7)
- GDI1 (GDP dissociation inhibitor 1)
- LHX9 (LIM homeobox 9)
- MDGA2 (MAM domain containing glycosylphosphatidylinositol anchor 2)
- NTN1 (netrin 1)
- RHOA (ras homolog family member A)
- USP33 (ubiquitin specific peptidase 33)
